Organism: Homo sapiens
Source: Human Phenotype Ontology gene annotations

Genes with this phenotype in their diseases (1):
- SLC6A6 (solute carrier family 6 member 6): hypotaurinemic retinal degeneration and cardiomyopathy (OMIM:145350, 4/4)

Phenotype: Hypotaurinemia
A decreased amount of taurine in the blood.
Identifier: HP:0500182
Synonyms: Decreased circulating taurine levels; Lower blood levels of taurine; Reduced taurine levels in the blood
Parent terms: is a Abnormal circulating amino sulfonic acid concentration
